Organism: Homo sapiens
Source: MSigDB 2026.2.Hs, Human Phenotype Ontology

Members (6):
ATP2B1, CCM2, KRIT1, MAP3K3, PDCD10, PIK3CA

Gene list: HP_CEREBRAL_CAVERNOUS_MALFORMATION
Cerebral cavernous malformation. A cerebral cavernous malformation (also known as cavernoma, cavernous angioma, cavernous hemangioma) is a collection of structurally abnormal slow-flow capillaries predominantly in the central nervous system. These are multiple mulberry-like distended caverns of dilated thin-walled capillaries without the normal intervening brain parenchymal architecture. Often, individual cavernomas are surrounded by hemosiderin representing remote oozing due to the abnormal capillaries. [PMID:30909834]
Exact source: HP:0033522
